# autism spectrum disorder

Organism: Xenopus tropicalis
Source: Alliance of Genome Resources disease annotations
Evidence codes: IEA electronic annotation

A pervasive developmental disorder that is a spectrum of psychological conditions. The disease has symptom widespread abnormalities of social interactions and communication, has symptom severely restricted interests and has symptom highly repetitive behavior.

Associated genes (203):
- abca3: implicated via orthology, IEA based on Abca3 (Dme)
- agap1: implicated via orthology, IEA based on CenG1A (Dme)
- agap2: implicated via orthology, IEA based on CenG1A (Dme)
- ahi1: implicated via orthology, IEA based on AHI1 (Hsa)
- aldh1a2: implicated via orthology, IEA based on alh-1 (Cel)
- aldh1b1: implicated via orthology, IEA based on alh-1 (Cel)
- aldh1l1 (aldehyde dehydrogenase 1 family member L1): implicated via orthology, IEA based on ALDH1L1 (Hsa)
- aldh2: implicated via orthology, IEA based on alh-1 (Cel)
- ap2a1: implicated via orthology, IEA based on ap2a1 (Dre)
- ap2s1: implicated via orthology, IEA based on ap2s1 (Dre)
- arhgap32: implicated via orthology, IEA based on Arhgap32 (Mmu)
- arhgef10: implicated via orthology, IEA based on Arhgef10 (Mmu)
- arid1b: implicated via orthology, IEA based on Arid1b (Mmu)
- arvcf: implicated via orthology, IEA based on p120ctn (Dme)
- ash1l: implicated via orthology, IEA based on ash1 (Dme)
- avpr1b: implicated via orthology, IEA based on AVPR1B (Hsa)
- baiap2: implicated via orthology, IEA based on BAIAP2 (Hsa)
- bckdk: implicated via orthology, IEA based on Bckdk (Mmu)
- bcl11a: implicated via orthology, IEA based on BCL11A (Hsa)
- bdnf: marker via orthology, IEA based on BDNF (Hsa) | implicated via orthology, IEA based on Bdnf (Rno)
- brinp1: implicated via orthology, IEA based on Brinp1 (Mmu)
- brsk2: implicated via orthology, IEA based on brsk2b (Dre)
- cadm2: implicated via orthology, IEA based on CADM2 (Hsa)
- cadps2: implicated via orthology, IEA based on Cadps2 (Mmu)
- camk2a (calcium/calmodulin dependent protein kinase (CaM kinase) II alpha): implicated via orthology, IEA based on Camk2a (Mmu)
- cask: implicated via orthology, IEA based on CASK (Dme), lin-2 (Cel)
- cfl1: implicated via orthology, IEA based on tsr (Dme)
- cfl2: implicated via orthology, IEA based on tsr (Dme)
- chd1: implicated via orthology, IEA based on Chd1 (Dme)
- chd2: implicated via orthology, IEA based on Chd1 (Dme)
- chd6 (chromodomain helicase DNA binding protein 6): implicated via orthology, IEA based on kis (Dme)
- chd7: implicated via orthology, IEA based on kis (Dme)
- chd8: implicated via orthology, IEA based on Chd8 (Mmu), kis (Dme)
- chd9: implicated via orthology, IEA based on kis (Dme)
- chrnb2: implicated via orthology, IEA based on Chrnb2 (Mmu)
- cntnap1: implicated via orthology, IEA based on Nrx-IV (Dme)
- cntnap2 (contactin associated protein 2): implicated via orthology, IEA based on CNTNAP2 (Hsa), Cntnap2 (Mmu), Cntnap2 (Rno), Nrx-IV (Dme)
- cntnap4: implicated via orthology, IEA based on Nrx-IV (Dme)
- cntnap5: implicated via orthology, IEA based on Nrx-IV (Dme)
- comt: implicated via orthology, IEA based on COMT (Hsa)
- comt.2: implicated via orthology, IEA based on COMT (Hsa)
- creb1: implicated via orthology, IEA based on Creb1 (Rno)
- crebbp (CREB binding protein): implicated via orthology, IEA based on Crebbp (Mmu)
- csde1: implicated via orthology, IEA based on Unr (Dme)
- ctnnb1: implicated via orthology, IEA based on Ctnnb1 (Mmu)
- ctnnd1: implicated via orthology, IEA based on p120ctn (Dme)
- ctnnd2: implicated via orthology, IEA based on p120ctn (Dme)
- cul3: implicated via orthology, IEA based on Cul3 (Dme)
- cyfip1: marker via orthology, IEA based on CYFIP1 (Hsa) | implicated via orthology, IEA based on CYFIP1 (Hsa)
- denr: implicated via orthology, IEA based on TMA22 (Sce)
- dgcr8: implicated via orthology, IEA based on pasha (Dme)
- dlg1 (discs, large homolog 1): implicated via orthology, IEA based on dlg1 (Dme)
- dlg2: implicated via orthology, IEA based on dlg1 (Dme)
- dlg3: implicated via orthology, IEA based on dlg1 (Dme)
- dlg4: implicated via orthology, IEA based on Dlg4 (Mmu), dlg1 (Dme)
- dlgap4: implicated via orthology, IEA based on Dlgap4 (Mmu)
- dnm1: implicated via orthology, IEA based on shi (Dme)
- dnm2: implicated via orthology, IEA based on shi (Dme)
- dnm3: implicated via orthology, IEA based on shi (Dme)
- dscam: implicated via orthology, IEA based on Dscam1 (Dme)
- dscaml1: implicated via orthology, IEA based on Dscam1 (Dme)
- dstn: implicated via orthology, IEA based on tsr (Dme)
- dyrk1a: implicated via orthology, IEA based on DYRK1A (Hsa), dyrk1aa (Dre)
- efr3a: implicated via orthology, IEA based on EFR3 (Sce)
- efr3b: implicated via orthology, IEA based on EFR3 (Sce)
- eif4b: marker via orthology, IEA based on EIF4B (Hsa)
- eif4e: implicated via orthology, IEA based on CDC33 (Sce), Eif4e (Mmu)
- eif4e1b (eukaryotic translation initiation factor 4E family member 1B): implicated via orthology, IEA based on CDC33 (Sce)
- eif4ebp2: implicated via orthology, IEA based on Eif4ebp2 (Mmu)
- elp2: implicated via orthology, IEA based on Elp2 (Mmu)
- en2: implicated via orthology, IEA based on En2 (Mmu)
- ext1: implicated via orthology, IEA based on Ext1 (Mmu)
- fmr1: implicated via orthology, IEA based on Fmr1 (Dme), Fmr1 (Mmu), Fmr1 (Rno), fmr1 (Dre)
- foxp2: implicated via orthology, IEA based on FOXP2 (Hsa)
- frmd5: implicated via orthology, IEA based on Frmd5 (Mmu)
- frx1l: implicated via orthology, IEA based on Fmr1 (Dme), Fmr1 (Mmu), Fmr1 (Rno), fmr1 (Dre)
- fxr1: implicated via orthology, IEA based on Fmr1 (Dme)
- gabrb3: implicated via orthology, IEA based on Gabrb3 (Mmu)
- gad1: marker via orthology, IEA based on Gad1 (Rno)
- gad2: marker via orthology, IEA based on Gad2 (Rno)
- grin1 (glutamate ionotropic receptor NMDA type subunit 1): implicated via orthology, IEA based on Grin1 (Mmu)
- gstm1: implicated via orthology, IEA based on Gstm1 (Mmu)
- hoxa1: implicated via orthology, IEA based on HOXA1 (Hsa)
- htr2a: implicated via orthology, IEA based on 5-HT2B (Dme)
- htr2b: implicated via orthology, IEA based on 5-HT2B (Dme)
- htr2c: implicated via orthology, IEA based on 5-HT2B (Dme)
- ihh: marker via orthology, IEA based on IHH (Hsa)
- itga4: implicated via orthology, IEA based on ITGA4 (Hsa)
- itpr3: implicated via orthology, IEA based on Itpr3 (Mmu)
- jakmip1 (janus kinase and microtubule interacting protein 1): implicated via orthology, IEA based on Jakmip1 (Mmu)
- katnal2: implicated via orthology, IEA based on katnal2 (Dre)
- kcnd3: implicated via orthology, IEA based on KCND3 (Hsa)
- kdm2a: implicated via orthology, IEA based on KDM2A (Hsa)
- kdm5a: implicated via orthology, IEA based on Kdm5 (Dme)
- kdm5b: implicated via orthology, IEA based on Kdm5 (Dme)
- kdm5c: implicated via orthology, IEA based on Kdm5 (Dme)
- kmt5b: implicated via orthology, IEA based on Hmt4-20 (Dme)
- kmt5c (lysine (K)-specific methyltransferase 5C): implicated via orthology, IEA based on Hmt4-20 (Dme)
- lamc1: implicated via orthology, IEA based on LanB2 (Dme)
- lamc2: implicated via orthology, IEA based on LanB2 (Dme)
- LOC100135405: implicated via orthology, IEA based on COMT (Hsa)
- LOC100495198: implicated via orthology, IEA based on MAOA (Hsa)
- lrba (LPS-responsive vesicle trafficking, beach and anchor containing): implicated via orthology, IEA based on rg (Dme), sel-2 (Cel)
- lrfn2: implicated via orthology, IEA based on Lrfn2 (Mmu)
- maoa: implicated via orthology, IEA based on MAOA (Hsa)
- mapk1: implicated via orthology, IEA based on Mapk1 (Mmu)
- mbd5: implicated via orthology, IEA based on MBD5 (Hsa)
- mbd6: implicated via orthology, IEA based on MBD6 (Hsa)
- mef2a: implicated via orthology, IEA based on mef-2 (Cel)
- mef2c: implicated via orthology, IEA based on mef-2 (Cel)
- mef2d: implicated via orthology, IEA based on mef-2 (Cel)
- met: implicated via orthology, IEA based on Met (Mmu)
- mmp9.2: implicated via orthology, IEA based on MMP9 (Hsa)
- mocos: implicated via orthology, IEA based on mocs-1 (Cel)
- naa15: implicated via orthology, IEA based on NAT1 (Sce)
- naa16: implicated via orthology, IEA based on NAT1 (Sce)
- nbea: implicated via orthology, IEA based on Nbea (Mmu), rg (Dme), sel-2 (Cel)
- ndst1: implicated via orthology, IEA based on sfl (Dme)
- ndst2: implicated via orthology, IEA based on sfl (Dme)
- ndst3: implicated via orthology, IEA based on sfl (Dme)
- ndst4: implicated via orthology, IEA based on sfl (Dme)
- nlgn1: implicated via orthology, IEA based on Nlg1 (Dme), Nlg2 (Dme), Nlg3 (Dme), Nlg4 (Dme), Nlgn1 (Mmu),
- nlgn2 (neuroligin 2): implicated via orthology, IEA based on Nlg1 (Dme), Nlg2 (Dme), Nlg3 (Dme), Nlg4 (Dme), nlg-1 (Cel)
- nlgn3: implicated via orthology, IEA based on Nlg1 (Dme), Nlg2 (Dme), Nlg3 (Dme), Nlg4 (Dme), Nlgn3 (Mmu),
- nlgn4x: implicated via orthology, IEA based on Nlg1 (Dme), Nlg2 (Dme), Nlg3 (Dme), Nlg4 (Dme), Nlgn4l (Mmu)
- nr3c2: implicated via orthology, IEA based on nr3c2 (Dre)
- nrcam: implicated via orthology, IEA based on Nrcam (Mmu)
- nrp2: implicated via orthology, IEA based on Nrp2 (Mmu)
- nrxn1 (neurexin 1): implicated via orthology, IEA based on NRXN1 (Hsa), Nrx-1 (Dme), Nrxn1 (Mmu), Nrxn1 (Rno), nrx-1 (C
- nrxn2: implicated via orthology, IEA based on Nrx-1 (Dme), Nrxn2 (Mmu), nrx-1 (Cel)
- nrxn3: implicated via orthology, IEA based on Nrx-1 (Dme), nrx-1 (Cel)
- nsf: implicated via orthology, IEA based on Nsf (Mmu)
- oprl1: marker via orthology, IEA based on OPRL1 (Hsa)
- oprm1: marker via orthology, IEA based on OPRM1 (Hsa) | implicated via orthology, IEA based on Oprm1 (Mmu)
- pak1: implicated via orthology, IEA based on Pak (Dme)
- pak2: implicated via orthology, IEA based on Pak (Dme), Pak2 (Mmu)
- pak3: implicated via orthology, IEA based on Pak (Dme)
- pdgfrb: implicated via orthology, IEA based on Pdgfrb (Mmu)
- pdpk1: implicated via orthology, IEA based on Pdk1 (Dme)
- pianp: implicated via orthology, IEA based on Pianp (Mmu)
- pkp1: implicated via orthology, IEA based on p120ctn (Dme)
- pkp2 (plakophilin 2): implicated via orthology, IEA based on p120ctn (Dme)
- pkp3: implicated via orthology, IEA based on p120ctn (Dme)
- pkp4: implicated via orthology, IEA based on p120ctn (Dme)
- pogz: implicated via orthology, IEA based on Pogz (Mmu), row (Dme)
- prex1: implicated via orthology, IEA based on Prex1 (Mmu)
- prickle1: implicated via orthology, IEA based on Prickle1 (Mmu)
- pten: implicated via orthology, IEA based on Pten (Mmu)
- rims1: implicated via orthology, IEA based on Rim (Dme)
- rims2: implicated via orthology, IEA based on Rim (Dme)
- rims3: implicated via orthology, IEA based on Rim (Dme)
- rims4: implicated via orthology, IEA based on Rim (Dme)
- scamp1: implicated via orthology, IEA based on Scamp (Dme)
- scamp3 (secretory carrier membrane protein 3): implicated via orthology, IEA based on Scamp (Dme)
- scamp5: implicated via orthology, IEA based on Scamp (Dme)
- scgn: implicated via orthology, IEA based on scgn (Dre)
- scn1a: implicated via orthology, IEA based on Scn1a (Mmu), Scn2a (Mmu)
- septin4: implicated via orthology, IEA based on Septin4 (Dme)
- septin5: implicated via orthology, IEA based on Septin4 (Dme)
- sh3rf2: implicated via orthology, IEA based on Sh3rf2 (Mmu)
- shank1: implicated via orthology, IEA based on shn-1 (Cel)
- shank2: implicated via orthology, IEA based on Shank2 (Mmu), Shank2 (Rno), shn-1 (Cel)
- shank3: implicated via orthology, IEA based on Shank3 (Mmu), shank3b (Dre), shn-1 (Cel)
- shh: marker via orthology, IEA based on SHH (Hsa)
- slc25a12: marker via orthology, IEA based on SLC25A12 (Hsa)
- slc6a2: implicated via orthology, IEA based on DAT (Dme)
- slc6a3: implicated via orthology, IEA based on DAT (Dme), SLC6A3 (Hsa)
- slc6a4: implicated via orthology, IEA based on Slc6a4 (Mmu)
- slc7a5: implicated via orthology, IEA based on Slc7a5 (Mmu)
- slc9a6: implicated via orthology, IEA based on Nhe3 (Dme)
- slc9a7: implicated via orthology, IEA based on Nhe3 (Dme)
- slc9a9 (solute carrier family 9, subfamily A (NHE9, cation proton antiporter 9), member 9): implicated via orthology, IEA based on Nhe3 (Dme), Slc9a9 (Mmu)
- sptan1 (spectrin, alpha, non-erythrocytic 1): implicated via orthology, IEA based on α-Spec (Dme)
- srsf11: marker via orthology, IEA based on SRSF11 (Hsa)
- ssbp2: implicated via orthology, IEA based on Ssdp (Dme)
- ssbp3: implicated via orthology, IEA based on Ssdp (Dme)
- ssbp4: implicated via orthology, IEA based on Ssdp (Dme)
- syn1: implicated via orthology, IEA based on Syn1 (Mmu)
- syn2: implicated via orthology, IEA based on Syn2 (Mmu)
- syn3: implicated via orthology, IEA based on Syn3 (Mmu)
- tafa3: implicated via orthology, IEA based on Tafa3 (Mmu)
- taok1: implicated via orthology, IEA based on Tao (Dme)
- taok2: implicated via orthology, IEA based on Tao (Dme)
- taok3: implicated via orthology, IEA based on Tao (Dme)
- tbr1: implicated via orthology, IEA based on Tbr1 (Mmu)
- tbx1: implicated via orthology, IEA based on Tbx1 (Mmu), org-1 (Dme)
- tcf20: implicated via orthology, IEA based on Tcf20 (Mmu)
- tmprss9: implicated via orthology, IEA based on Tmprss9 (Mmu)
- tph2: implicated via orthology, IEA based on Trhn (Dme)
- trpc1: implicated via orthology, IEA based on Trpγ (Dme)
- trpc4: implicated via orthology, IEA based on Trpγ (Dme)
- trpc5: implicated via orthology, IEA based on Trpγ (Dme)
- tsc1: implicated via orthology, IEA based on Tsc1 (Mmu)
- tsc2: implicated via orthology, IEA based on Tsc2 (Mmu), Tsc2 (Rno)
- tshz3: implicated via orthology, IEA based on Tshz3 (Mmu)
- ube3a: implicated via orthology, IEA based on Ube3a (Dme)
- usp30: implicated via orthology, IEA based on USP30 (Hsa)
- vdr: implicated via orthology, IEA based on VDR (Hsa)
- vrk3 (VRK serine/threonine kinase 3): implicated via orthology, IEA based on Vrk3 (Mmu)
- wdfy3: implicated via orthology, IEA based on Wdfy3 (Mmu), bchs (Dme)
- wdfy4 (WDFY family member 4): implicated via orthology, IEA based on bchs (Dme)
- wdr75: implicated via orthology, IEA based on NAN1 (Sce)
- znf280d: implicated via orthology, IEA based on row (Dme)

Further genes annotated to more specific terms (71):
tnf, tmlhe, doc2b, tnfaip1, ypel1, coro1a, tanc1, asph, c4a, mecp2, gabra2, kif3b, ank2, reln, LOC100486148, cacna1c, coro1c, caprin1, rapgef4, grn, mtr, LOC101733641, pax6, tufm, il6,
kcnq3, ppp4c, vamp2, rpp25, LOC100496364, gabrb1, kdm4c, coro6, atxn2l, tbx6, aldob, cacna1f, adsl, hras, mhc2-dab, rph3al, ptchd1, cacna1s, rpl10, pecam1, nf1, doc2a, tlcd3b, rph3a, kmt2e,
aldoc, hspd1, ntrk2, pik3cg, aldoa, foxp1, setdb1, kctd10, vldlr, gabra5, glo1, ypel2, lamb1, cdipt, jarid2, dab1, nova2, tanc2, tlcd3a, kif3c, atxn2

Identifier: DOID:0060041
Synonyms: ASD; Autism Spectrum Disorders
Parent terms: is a pervasive developmental disorder
Child terms with annotated genes: Asperger syndrome (1); intellectual developmental disorder with autistic features and language delay, with or without seizures (2); autistic disorder (90)
